# Onion bulb formation

Organism: Homo sapiens
Source: Enrichr library DisGeNET
Set type: genes associated with a disease
Resource: https://www.disgenet.org

Genes (24):
ARHGEF10, COX6A1, DCAF8, DNM2, EGR2, FGD4, FIG4, GDAP1, GJB1, GNB4, INF2, KIF1B, LITAF, LMNA, MFN2, MPZ, NDRG1, NEFL, PMP22, PRPS1, PRX, SBF1, SBF2, SLC12A6
